peptide cross-linking (GO:0018149)
Mus musculus, miEAA, GO Annotations indirect mature

microRNAs (40):
mmu-miR-34a-5p, mmu-miR-1896, mmu-miR-449b, mmu-miR-140-3p, mmu-miR-1904, mmu-miR-546, mmu-miR-3067-5p, mmu-miR-17-5p, mmu-miR-10b-5p, mmu-let-7e-5p, mmu-miR-101c, mmu-miR-206-3p, mmu-miR-1195, mmu-miR-10a-5p, mmu-miR-449a-5p, mmu-miR-29b-3p, mmu-miR-124-3p, mmu-miR-34c-5p, mmu-miR-544-3p, mmu-miR-1950, mmu-miR-706, mmu-let-7b-5p, mmu-miR-3089-5p, mmu-miR-5107-5p, mmu-miR-292a-5p,
mmu-miR-1199-5p, mmu-miR-155-5p, mmu-miR-29b-1-5p, mmu-miR-376c-3p, mmu-miR-363-5p, mmu-miR-290a-5p, mmu-miR-339-5p, mmu-miR-449c-5p, mmu-miR-505-5p, mmu-miR-298-5p, mmu-miR-709, mmu-miR-3098-5p, mmu-miR-34b-5p, mmu-miR-29a-3p, mmu-miR-1a-3p
